# congenital disorder of glycosylation with defective fucosylation 1

Organism: Homo sapiens
Source: GenCC gene-disease validity submissions

Genes (1):
- FUT8 (fucosyltransferase 8): moderate (autosomal recessive, Ambry Genetics); definitive (autosomal recessive, ClinGen) PMID:16236725 PMID:27008861; strong (autosomal recessive, Labcorp Genetics (formerly Invitae)) PMID:29304374; strong (autosomal recessive, G2P) PMID:29304374; 1 more

Identifier: MONDO:0020775
